Organism: Mus musculus
Source: Alliance of Genome Resources curated wild-type expression
Aspect: anatomical structure

Genes expressed here (4):
- Wif1 (Wnt inhibitory factor 1): (TS21, RNA in situ) PMID:24362065
- Dkk1 (dickkopf WNT signaling pathway inhibitor 1): (TS21, RNA in situ) PMID:21654186
- Sfrp5 (secreted frizzled-related sequence protein 5): (TS21, RNA in situ) PMID:16700072
- Amhr2 (anti-Mullerian hormone type 2 receptor): (TS21, knock-in reporter) PMID:18213646

Further genes annotated to more specific terms (22):
- Aldh1a2 (aldehyde dehydrogenase family 1, subfamily A2)
- Cdh11 (cadherin 11)
- Col23a1 (collagen, type XXIII, alpha 1)
- Col3a1 (collagen, type III, alpha 1)
- Ddr2 (discoidin domain receptor family, member 2)
- Dnm3os (dynamin 3, opposite strand)
- Emilin1 (elastin microfibril interfacer 1)
- Ltbp1 (latent transforming growth factor beta binding protein 1)
- Mybpc1 (myosin binding protein C, slow-type)
- Myo15b (myosin XVB)
- Nphp1 (nephronophthisis 1 (juvenile) homolog (human))
- Npy (neuropeptide Y)
- Pdgfra (platelet derived growth factor receptor, alpha polypeptide)
- Prickle2 (prickle planar cell polarity protein 2)
- S1pr3 (sphingosine-1-phosphate receptor 3)
- Sema5a (sema domain, seven thrombospondin repeats (type 1 and type 1-like), transmembrane domain (TM) and short cytoplasmic domain, (semaphorin) 5A)
- Slc3a1 (solute carrier family 3, member 1)
- Smoc2 (SPARC related modular calcium binding 2)
- Tcn2 (transcobalamin 2)
- Tmem100 (transmembrane protein 100)
- Tshz3 (teashirt zinc finger family member 3)
- Wnt5a (WNT family member 5A)

Structure: mesenchyme of paramesonephric duct of male
Identifier: EMAPA:35560
Parent terms: is a male reproductive system mesenchyme; part of paramesonephric duct of male
Child terms with annotated genes: mesenchyme of rest of paramesonephric duct of male (22)
